Gene set: srd5a1
Species: Homo sapiens
Database: Harmonizome dataset GeneRIF Biological Term Annotations
Description: steroid-5-alpha-reductase, alpha polypeptide 1 (3-oxo-5 alpha-steroid delta 4-dehydrogenase alpha 1). Steroid 5-alpha-reductase (EC 1.3.99.5) catalyzes the conversion of testosterone into the more potent androgen, dihydrotestosterone (DHT). Also see SRD5A2 (MIM 607306).[supplied by OMIM, Mar 2008] (NCBI Entrez Gene Database, 6715)
Set type: biological term
Association: gene-biological term associations from literature-supported statements describing functions of genes
Measurement: association by literature curation

Genes (13):
- HSD3B1 (hydroxy-delta-5-steroid dehydrogenase, 3 beta- and steroid delta-isomerase 1)
- SRD5A2 (steroid 5 alpha-reductase 2)
- CYP19A1 (cytochrome P450 family 19 subfamily A member 1)
- AKR1C2 (aldo-keto reductase family 1 member C2)
- CYP17A1 (cytochrome P450 family 17 subfamily A member 1)
- SRD5A1 (steroid 5 alpha-reductase 1)
- PGR (progesterone receptor)
- GABRA4 (gamma-aminobutyric acid type A receptor subunit alpha4)
- ESR1 (estrogen receptor 1)
- AKR1C1 (aldo-keto reductase family 1 member C1)
- AKR1C3 (aldo-keto reductase family 1 member C3)
- ESR2 (estrogen receptor 2)
- HSD17B10 (hydroxysteroid 17-beta dehydrogenase 10)
